Organism: Homo sapiens
Source: Harmonizome dataset COMPARTMENTS Text-mining Protein Localization Evidence Scores
Set type: cellular component
Association: protein-cellular component associations from automated text-mining of biomedical literature
Measurement: association by text-mining

Genes (29):
- IL6R (interleukin 6 receptor)
- IL6 (interleukin 6)
- OSM (oncostatin M)
- GNGT1 (G protein subunit gamma transducin 1)
- STAT3 (signal transducer and activator of transcription 3)
- VIL1 (villin 1)
- LIFR (LIF receptor subunit alpha)
- GPX7 (glutathione peroxidase 7)
- SOCS3 (suppressor of cytokine signaling 3)
- IL6ST (interleukin 6 cytokine family signal transducer)
- PTPN11 (protein tyrosine phosphatase non-receptor type 11)
- STAT1 (signal transducer and activator of transcription 1)
- CNTFR (ciliary neurotrophic factor receptor)
- PSMC6 (proteasome 26S subunit, ATPase 6)
- SUCLG1 (succinate-CoA ligase GDP/ADP-forming subunit alpha)
- PIK3CB (phosphatidylinositol-4,5-bisphosphate 3-kinase catalytic subunit beta)
- ACOT1 (acyl-CoA thioesterase 1)
- CNTN5 (contactin 5)
- RAPGEF3 (Rap guanine nucleotide exchange factor 3)
- GAB2 (GRB2 associated binding protein 2)
- CISH (cytokine inducible SH2 containing protein)
- GH1 (growth hormone 1)
- IL5 (interleukin 5)
- JAK2 (Janus kinase 2)
- MOG (myelin oligodendrocyte glycoprotein)
- TNF (tumor necrosis factor)
- CCL2 (C-C motif chemokine ligand 2)
- CNTF (ciliary neurotrophic factor)
- GHR (growth hormone receptor)

Set: interleukin-6 receptor complex
A hexameric protein complex consisting of two molecules each of interleukin-6, interleukin-6 receptor alpha chain, and gp-130. (Gene Ontology, GO_0005896)
